# mmu-miR-6897-3p

Organism: Mus musculus
Source: DIANA-TarBase v9

Targets supported by HITS-CLIP (1):
Slc52a2
